16597596-TableS6-2
Homo sapiens, Enrichr library GeneSigDB

Study: PMID:16597596
Set type: gene signatures transcribed from tables of published papers
Resource: https://pubmed.ncbi.nlm.nih.gov/22110038/

Genes (14):
- HLA-DRB4 (major histocompatibility complex, class II, DR beta 4)
- ACSM3 (acyl-CoA synthetase medium chain family member 3)
- RASGRP3 (RAS guanyl releasing protein 3)
- COL4A5 (collagen type IV alpha 5 chain)
- IRX5 (iroquois homeobox 5)
- HLA-DPB1 (major histocompatibility complex, class II, DP beta 1)
- CASP3 (caspase 3)
- LTBP1 (latent transforming growth factor beta binding protein 1)
- FTO (FTO alpha-ketoglutarate dependent dioxygenase)
- FOXC1 (forkhead box C1)
- CD74 (CD74 molecule)
- HLA-DMA (major histocompatibility complex, class II, DM alpha)
- HLA-DPA1 (major histocompatibility complex, class II, DP alpha 1)
- SERPINB6 (serpin family B member 6)
